# BUNAMIDINE

Organism: Homo sapiens
Source: Probes & Drugs

Targets (5):
- HTT (huntingtin): biochemical pActivity 4.45
- KMT2A (lysine methyltransferase 2A): biochemical pActivity 4.5
- RORC (RAR related orphan receptor C): biochemical pActivity 4.55
- FFP: biochemical pActivity 4.75
- MEN1 (menin 1): biochemical pActivity 4.45
